Gene list: VID30
Organism: Saccharomyces cerevisiae
Source: YeastEnrichr library PPI Hubs BioGRID 2018
Set type: interaction partners of the named gene

Genes (122):
AAT2, ADH1, ADK1, ALD6, ASC1, ATP2, BMH1, CCR4, CCT8, CDC19, CDC48, COP1, DED1, DHH1, DUS1, EAF1, EFT2, ENO2, FBA1, FBP1, FYV10, GID12, GID7, GID8, GPM1,
HAP1, HHF1, HSC82, HSP60, HTA1, HTA2, HTB1, IME2, ISW1, LSM12, MCM7, MLS1, MMS22, MOH1, MRX18, NOP56, NOP58, PBP1, PBP4, PDC1, PET9, PGI1, PGK1, PMA1, POR1,
PUF3, RMD5, RPL11A, RPL12B, RPL13A, RPL14A, RPL15A, RPL16B, RPL17B, RPL20A, RPL21A, RPL22A, RPL23A, RPL25, RPL28, RPL3, RPL30, RPL31B, RPL33A, RPL33B, RPL4B, RPL5, RPL6A, RPL7B, RPL8B,
RPL9A, RPP2A, RPP2B, RPS0B, RPS12, RPS13, RPS14B, RPS15, RPS16A, RPS17A, RPS18B, RPS19A, RPS1B, RPS2, RPS22B, RPS24B, RPS3, RPS31, RPS4A, RPS5, RPS6B, RPS7A, RPS7B, RPS8B, RPS9A,
RPS9B, SAM1, SEC21, SEC27, SMC2, SSA1, SSA2, SSB2, SSE1, STM1, TDH2, TDH3, TEF1, TPI1, VAM6, VID24, VID27, VID28, VID30, VMA2, YEF3, YJR096W
